# carbon-nitrogen ligase activity, with glutamine as amido-N-donor

Organism: Candida tropicalis MYA-3404
Source: Gene Ontology annotations
Aspect: molecular function
Evidence codes: IEA electronic annotation

Catalysis of the transfer of the amide nitrogen of glutamine to a substrate. Usually composed of two subunits or domains, one that first hydrolyzes glutamine, and then transfers the resulting ammonia to the second subunit (or domain), where it acts as a source of nitrogen.

Genes annotated directly: enables, IEA (7):
- CTRG_06074 (glutamyl-tRNA(Gln) amidotransferase subunit)
- CTRG_03939 (putative amidase)
- CTRG_04807 (glutamyl-tRNA(Gln) amidotransferase subunit)
- CTRG_04986 (uncharacterized protein)
- CTRG_04984 (uncharacterized protein)
- CTRG_00037 (uncharacterized protein)
- DUR1,2 (bifunctional urea carboxylase/allophanate hydrolase)

Further genes annotated to more specific terms (5):
ADE6 ASN1 CTRG_01244 CTRG_01846 GUA1

Identifier: GO:0016884
Parent terms: is a ligase activity, forming carbon-nitrogen bonds
Child terms with annotated genes: GMP synthase (glutamine-hydrolyzing) activity (1); NAD+ synthase (glutamine-hydrolyzing) activity (1); asparagine synthase (glutamine-hydrolyzing) activity (2); phosphoribosylformylglycinamidine synthase activity (1)
